cell junction organization
Homo sapiens, Harmonizome dataset GO Biological Process Annotations 2015

A process that is carried out at the cellular level which results in the assembly, arrangement of constituent parts, or disassembly of a cell junction. A cell junction is a specialized region of connection between two cells or between a cell and the extracellular matrix. (Gene Ontology, GO_0034330)

Link: http://amigo.geneontology.org/amigo/term/GO:0034330
Set type: biological process

Genes (192):
CLDN19, ITGA6, CRB3, PTPRO, DLG1, TLN2, ECT2, LAMA5, TRPV4, CLDN18, MARVELD3, PKN2, ARHGEF6, KRT14, ARHGAP6, CDH6, MPP7, CD151, CADM3, FLNA, DSG1, RAB8B, ILK, NF2, ARL2,
TLN1, CDH10, PARD6G, LIMS1, PARD6B, HEG1, PKP2, CDH17, CDH4, FLNC, RHOA, KIFC3, ACTG1, MYADM, CXADR, CDH18, CLDN17, SMAD3, HDAC7, TESK1, PRKCI, GJC1, CDH2, PARD6A, NECTIN4,
CNTNAP1, VMP1, PKP4, CDH5, AFDN, SRC, RAC1, DSG2, DSP, CDH13, CGN, LAMA3, CLDN22, ZNF703, EPB41L3, GJD3, PARVB, NECTIN2, NUMBL, LIM2, CDH11, UGT8, PERP, COL17A1, ITGA5,
PARD3, SMAD7, MTSS1, CADM2, GJA1, PARVA, NLGN2, APC, OCLN, FERMT2, CSK, GJB1, TRIP6, ACTB, TBCD, CDH9, ITGB4, MTDH, PIP5K1A, TGFB2, CTNNA1, TESK2, TAOK2, FRMPD2, MICALL2,
THY1, LAMB3, PLEKHA7, CAMSAP3, CSF1R, PATJ, ACTN4, CDH24, RHOC, GJA5, CLDN14, JUP, PTK2B, ARHGEF7, GJA4, RHOD, AJUBA, GJB2, CDH8, WNT11, CD9, STRN, TNS1, GNPAT, CDH3,
CLDN12, GRHL2, KRT5, PTPRK, CTTN, PKP3, PLEC, XIRP2, WHAMM, FBF1, DLC1, MPZ, CDH7, ACTN2, ANK2, ITGB3, MARVELD2, PXN, ACTN1, PVR, CDC42, FLCN, DLG5, NFASC, NECTIN1,
PALS1, LAMC1, BCL2, VASP, NUMB, RSU1, CLDN9, LIMS2, PIP5K1C, CDH15, TGFB1, SNAI2, CLDN20, NLGN4X, CDH12, CLDN1, LAMC2, SORBS1, CDH1, TJP1, SRF, CTNNB1, SHROOM2, FN1, CLDN15,
CLDN23, PDPK1, RAB13, CTNND1, ITGB1, CADM1, RAMP2, PRKCA, F11R, RCC2, ACTN3, FBLIM1, TGFB3, NECTIN3, VCL, CCM2, CLDN6
